Organism: Drosophila melanogaster
Source: FlyEnrichr library GO Biological Process 2018
Set type: genes annotated to a Gene Ontology biological process

Genes (14):
ac, cad, CG4325, Gprk2, MED25, Ntf-2, pnr, Ptip, smog, Spt6, Tehao, ush, vvl, wisp

Set: regulation of antimicrobial peptide biosynthetic process (GO:0002805)
